Organism: Aspergillus nidulans FGSC A4
Source: Gene Ontology annotations
Aspect: cellular component
Evidence codes: IBA biological aspect of ancestor; IEA electronic annotation

Genes annotated directly (1):
- ANIA_00836 (D-arabinono-1,4-lactone oxidase): located in, IEA

Genes annotated directly: is active in, IBA (4):
ANIA_02180, ANIA_02638, ANIA_04255, hxkA

GO term: cytoplasmic side of mitochondrial outer membrane
The leaflet of the mitochondrial outer membrane that faces the cytoplasm, including any protein embedded in, attached to, or peripherally associated with it.
Identifier: GO:0032473
Synonyms: cytosolic side of mitochondrial outer membrane; external leaflet of mitochondrial outer membrane; external side of mitochondrial outer membrane
Parent terms: is a cytoplasmic side of membrane; part of mitochondrial outer membrane
